Set: BL2467 (SEC16A)
Species: Homo sapiens
Database: Harmonizome dataset NURSA Protein Complexes
Set type: protein complex
Association: protein-protein complex associations by identification of protein in complex recovered using IP-MS
Measurement: protein complex by immuno-precipitation followed by mass spectrometry

Genes (168):
TUBA1C, DDX3Y, TRAFD1, XRN2, MAGED2, AKAP8, CAPZB, DES, WTAP, USP43, MKI67, TUBB7P, PCBP3, ABCF2, RPL7A, U2AF1, GTF2I, CTNND1, FYTTD1, EPS15, QKI, TUBB6, RUVBL1, PAXBP1, MAP7D3,
PGAM5, POLDIP3, USO1, TUBB4B, NAT10, H4C1, EIF4A2, MSH6, HSPA2, DHX15, HSP90B1, EIF4A3, DUOX1, PRKDC, PTBP1, SAR1A, EEF1A2, HNRNPUL2, VIM, TOP2A, KHDRBS1, HSPA1L, RPL19, HSP90AA1, TXN,
SORBS2, ATG2A, SEPTIN9, RAVER1, ZNF646, KIF22, WRNIP1, RFC3, SRSF12, HNRNPK, HSPA6, TOP1MT, KIF23, TOP2B, DDX17, PREB, RFC4, SEC13, AFG2A, TRIM27, RPLP0, FIS1, H2AC7, ZC3H14, MATR3,
ZC3HAV1, CDKN2AIP, PRPF6, SAFB, HSP90AB1, DSP, RPL7, STRN3, TARDBP, XRCC5, HSPA8, MFAP1, BAG3, COPZ1, RACGAP1, PHF8, RBM15, ZCCHC8, RPS18, HSD17B4, RBM14, EWSR1, HSPA9, DCD, HDAC1,
CCAR2, HCFC1, CD2AP, RBM10, HNRNPU, HSPA5, AKAP8L, TBL1XR1, UBA52, DDX39A, IGFBP3, TUBA3E, MAD1L1, HSPD1, HSPB1, SLAIN2, SEC23A, PDS5A, MAP7, KIFC1, RPS3, FLYWCH2, TRIP13, SIPA1, EIF2AK4,
TRIM28, ACTG1, SCN10A, PCBP2, HNRNPM, GTF3C3, POLD1, SMARCA5, CTTNBP2NL, SF3B1, XRCC6, NUMA1, CDC42EP4, HSPA1B, TP53BP1, KDM1A, HNRNPH1, RANGAP1, NCOR2, STRN4, FIP1L1, DDX21, TERF2, RUVBL2, HNRNPD,
TUBB2A, EEF1A1, NOLC1, PSME3, SEC16A, DDX5, SF3A1, MTREX, ARHGEF2, LMNA, EXPH5, PCBP1, FLNA, IQGAP1, WIZ, CPSF1, SNRPA1, TUBB
